# HLA-A

Organism: Homo sapiens
Source: Enrichr library BioPlex 2017
Set type: proteins that physically interact with the named protein or belong to its complex
Resource: http://bioplex.hms.harvard.edu/

Genes (12):
- ADAM33 (ADAM metallopeptidase domain 33)
- CD1B (CD1b molecule)
- HLA-B (major histocompatibility complex, class I, B)
- HLA-C (major histocompatibility complex, class I, C)
- HLA-DPA1 (major histocompatibility complex, class II, DP alpha 1)
- HLA-G (major histocompatibility complex, class I, G)
- NAXD (NAD(P)HX dehydratase)
- PTCH1 (patched 1)
- SLC39A5 (solute carrier family 39 member 5)
- TCTN2 (tectonic family member 2)
- TMPRSS11B (transmembrane serine protease 11B)
- TMPRSS3 (transmembrane serine protease 3)
